Set: Human rhinovirus A82 2A
Species: Homo sapiens
Database: Enrichr library Virus-Host PPI P-HIPSTer 2020
Set type: human proteins that interact, or are predicted to interact, with a virus or viral protein
Resource: http://phipster.org/

Genes (12):
SRC, STAT1, YWHAB, YWHAG, STAT3, SFN, YWHAQ, YWHAZ, GRB2, YWHAE, YWHAH, ARHGEF4
